ML146 Analog
Homo sapiens, Probes & Drugs

Targets (11):
- ALDH1A1 (aldehyde dehydrogenase 1 family member A1): biochemical pActivity 4.8
- GAA (alpha glucosidase): biochemical pActivity 4.15
- GLA (galactosidase alpha): biochemical pActivity 4.45
- KDM4E (lysine demethylase 4E): biochemical pActivity 4.9
- LEF: biochemical pActivity 5.5
- LMNA (lamin A/C): biochemical pActivity 5.55
- MAPK1 (mitogen-activated protein kinase 1): biochemical pActivity 4.8
- NOD1 (nucleotide binding oligomerization domain containing 1): biochemical pActivity 5.46
- NOD2 (nucleotide binding oligomerization domain containing 2): biochemical pActivity 5.76
- TNF (tumor necrosis factor): biochemical pActivity 5.36
- TSHR (thyroid stimulating hormone receptor): biochemical pActivity 4.8
